Paxillus involutus: curated Gene Ontology annotations
Source: UniProt-GOA
Evidence codes: EXP inferred from experiment

holo-[acyl-carrier-protein] synthase activity (molecular function, GO:0008897)
- pptA (4'-phosphopantetheinyl transferase pptA): enables, EXP PMID:26496685
